Disease: oocyte/zygote/embryo maturation arrest 20
Species: Rattus norvegicus
Database: Rat Genome Database disease ontology annotations
Description: An oocyte/zygote/embryo maturation arrest that is characterized by early embryonic arrest with fragmentation and that has material basis in homozygous or compound heterozygous mutation in the MOS gene on chromosome 8q12.1.
Identifier: DOID:0061322
Synonyms: OZEMA20
Parent terms: is a autosomal recessive disease; is a oocyte/zygote/embryo maturation arrest; is a Female Infertility
Evidence codes: ISO sequence orthology

Genes annotated directly (1):
- Mos (MOS proto-oncogene, serine/threonine kinase): ISO from OMIM; ISO from ClinVar PMID:25741868
